'de novo' UMP biosynthetic process
Sus scrofa, Gene Ontology annotations

The chemical reactions and pathways resulting in the formation of UMP, uridine monophosphate, starting with the synthesis of (S)-dihydroorotate from bicarbonate; UMP biosynthesis may either occur via reduction by quinone, NAD+ or oxygen.

Identifier: GO:0044205
Synonyms: 'de novo' UMP biosynthesis
Parent terms: is a UMP biosynthetic process
Aspect: biological process
Evidence codes: IEA electronic annotation

Genes annotated directly (3):
- UMPS (uridine monophosphate synthetase): involved in, IEA
- DHODH (dihydroorotate dehydrogenase (quinone)): involved in, IEA
- CAD (carbamoyl-phosphate synthetase 2, aspartate transcarbamylase, and dihydroorotase): involved in, IEA
